Disease: xeroderma pigmentosum group D
Species: Danio rerio
Database: Alliance of Genome Resources disease annotations
Description: A xeroderma pigmentosum that has material basis in homozygous or compound heterozygous mutation in the excision repair gene ERCC2 on chromosome 19q13.
Identifier: DOID:0110845
Synonyms: xeroderma pigmentosum IV; xeroderma pigmentosum VIII; XP4; XP8; XPD; XPDC
Parent terms: is a xeroderma pigmentosum
Evidence codes: IEA electronic annotation

Associated genes (1):
- ercc2 (ERCC excision repair 2, TFIIH core complex helicase subunit): implicated via orthology, IEA based on ERCC2 (Hsa), Ercc2 (Mmu), xpd-1 (Cel)
